Organism: Homo sapiens
Source: Rat Genome Database disease ontology annotations
Evidence codes: IAGP association of genotype and phenotype

Genes annotated directly (1):
- MEGF10 (multiple EGF like domains 10): IAGP from ClinVar; IAGP from OMIM; IAGP from ClinVar PMID:16199547; 8 more

Disease: congenital myopathy 10A
A congenital myopathy characterized by proximal and generalized muscle weakness, respiratory difficulties, joint contractures, and scoliosis that has material basis in homozygous or compound heterozygous mutation in MEGF10 on chromosome 5q23.2.
Identifier: DOID:0111333
Synonyms: CMYO10A; CMYP10A; congenital myopathy 10A, severe variant; early-onset myopathy-areflexia-respiratory distress-dysphagia syndrome; EMARDD; MEGF10-related myopathy
Parent terms: is a autosomal recessive disease; is a congenital myopathy; is a Deglutition Disorders; is a Respiration Disorders; is a Abnormal Reflexes
